Phenotype: decreased neuronal stem cell self-renewal
Species: Mus musculus
Database: Mouse Genome Informatics, Mammalian Phenotype annotations of single-gene genotypes
Description: a decreased rate in the process by which stem cells divide and proliferate to make more stem cells, perpetuating an decrease in the stem cell pool; self-renewal is division with maintenance of the undifferentiated state
Identifier: MP:0012207
Synonyms: decreased neural stem cell proliferation; decreased neural stem cell self-renewal; decreased neuronal stem cell proliferation
Parent terms: is a abnormal neuronal stem cell self-renewal

Genes whose perturbation gives this phenotype (9):
- Ptprt (protein tyrosine phosphatase receptor type T): Ptprt<tm1Sata>/Ptprt<tm1Sata> PMID:32938684
- Trim71 (tripartite motif-containing 71): Trim71<em1Ktka>/Trim71<em1Ktka> PMID:35379995; Trim71<em1Ktka>/Trim71<+> PMID:35379995
- Supt16 (SPT16, facilitates chromatin remodeling subunit): Supt16<em1Hguo>/Supt16<+> PMID:36226587
- Vcp (valosin containing protein): Vcp<tm1.1Hiok>/Vcp<+> PMID:34130995
- Mir582 (microRNA 582): Mir582<em1Minz>/Mir582<em1Minz> PMID:35685988
- Igf2bp1 (insulin-like growth factor 2 mRNA binding protein 1): Igf2bp1<Gt(OST33739)Lex>/Igf2bp1<Gt(OST33739)Lex> PMID:24192035
- Eid1 (EP300 interacting inhibitor of differentiation 1): Eid1<em1Gpt>/Eid1<em1Gpt> PMID:30926163
- Col1a1 (collagen, type I, alpha 1): Col1a1<tm3(tetO-Mirlet7g/Mir21)Gqda>/Col1a1<+> PMID:24192035
- Dnmt1 (DNA methyltransferase 1): Dnmt1<em2Jiemw>/Dnmt1<+> PMID:34516921
